ATPase-coupled phosphate ion transmembrane transporter activity
Arabidopsis thaliana, Gene Ontology annotations

Enables the transfer of a solute or solutes from one side of a membrane to the other according to the reaction: ATP + H2O + phosphate(out) = ADP + phosphate + phosphate(in).

Identifier: GO:0015415
Synonyms: phosphate porter activity; phosphate transporting ATPase activity
Parent terms: is a phosphate transmembrane transporter activity; is a ATPase-coupled transmembrane transporter activity
Aspect: molecular function
Evidence codes: IDA direct assay

Genes annotated directly (1):
- PHT1;9 (phosphate transporter 1;9): enables, IDA PMID:22578268
